Organism: Homo sapiens
Source: Harmonizome dataset DisGeNET Gene-Disease Associations
Set type: disease
Association: gene-disease associations curated from genetic association studies
Measurement: genetic association by data aggregation from genome-wide association and other genetic association studies

Genes (17):
SATB2, CDH1, NECTIN4, MAN1B1, TP63, EVC, TSPEAR, NFKBIA, EVC2, MSX1, RUSC2, FGF3, EDARADD, EDA, ALX4, CTNND1, DHODH

Set: Peg-Shaped Teeth
Link: https://www.disgenet.org/browser/0/1/0/C0266037
